PMC5596556-cddis2017368x4.xls-107 Up In ADH-SYMBOL
Homo sapiens, Enrichr library Rummagene signatures

Study: PMC5596556
Set type: gene sets mined from supplementary tables of open-access papers
Resource: https://rummagene.com/

Labelled up (103):
- CD63 (CD63 molecule)
- STC1 (stanniocalcin 1)
- LUM (lumican)
- ACTG2 (actin gamma 2, smooth muscle)
- IGFBP6 (insulin like growth factor binding protein 6)
- ALPK2 (alpha kinase 2)
- TBX2 (T-box transcription factor 2)
- TK1 (thymidine kinase 1)
- CD248 (CD248 molecule)
- LAMC1 (laminin subunit gamma 1)
- PHLDA1 (pleckstrin homology like domain family A member 1)
- PCOLCE (procollagen C-endopeptidase enhancer)
- IGFBP2 (insulin like growth factor binding protein 2)
- CPZ (carboxypeptidase Z)
- NID2 (nidogen 2)
- MUSK (muscle associated receptor tyrosine kinase)
- PXDN (peroxidasin)
- TIMP1 (TIMP metallopeptidase inhibitor 1)
- LOX (lysyl oxidase)
- DDIT4L (DNA damage inducible transcript 4 like)
- TNFRSF11B (TNF receptor superfamily member 11b)
- COL6A1 (collagen type VI alpha 1 chain)
- OXTR (oxytocin receptor)
- NOTCH3 (notch receptor 3)
- ACTA2 (actin alpha 2, smooth muscle)
- COL13A1 (collagen type XIII alpha 1 chain)
- CA12 (carbonic anhydrase 12)
- DAB2 (DAB adaptor protein 2)
- COL1A2 (collagen type I alpha 2 chain)
- OSR1 (odd-skipped related transcription factor 1)
- PDLIM1 (PDZ and LIM domain 1)
- TFAP2C (transcription factor AP-2 gamma)
- EDNRA (endothelin receptor type A)
- CCN2 (cellular communication network factor 2)
- PCLAF (PCNA clamp associated factor)
- CCDC3 (coiled-coil domain containing 3)
- TPM2 (tropomyosin 2)
- PLAU (plasminogen activator, urokinase)
- RPLP1 (ribosomal protein lateral stalk subunit P1)
- COL4A2 (collagen type IV alpha 2 chain)
- GLIPR1 (GLI pathogenesis related 1)
- MYL9 (myosin light chain 9)
- ISLR (immunoglobulin superfamily containing leucine rich repeat)
- TGFBI (transforming growth factor beta induced)
- COL4A1 (collagen type IV alpha 1 chain)
- SERPINH1 (serpin family H member 1)
- COL5A1 (collagen type V alpha 1 chain)
- TFPI (tissue factor pathway inhibitor)
- COL1A1 (collagen type I alpha 1 chain)
- MFAP4 (microfibril associated protein 4)
- COL3A1 (collagen type III alpha 1 chain)
- OLFML1 (olfactomedin like 1)
- TPM1 (tropomyosin 1)
- TAGLN (transgelin)
- ITGA11 (integrin subunit alpha 11)
- VCL (vinculin)
- LAMB1 (laminin subunit beta 1)
- CCN1 (cellular communication network factor 1)
- COL6A2 (collagen type VI alpha 2 chain)
- SLC16A3 (solute carrier family 16 member 3)
- IGFBP1 (insulin like growth factor binding protein 1)
- RGS4 (regulator of G protein signaling 4)
- KDELR3 (KDEL endoplasmic reticulum protein retention receptor 3)
- BGN (biglycan)
- IFITM3 (interferon induced transmembrane protein 3)
- COL7A1 (collagen type VII alpha 1 chain)
- WNT5B (Wnt family member 5B)
- CITED2 (Cbp/p300 interacting transactivator with ED-rich tail 2)
- UBE2C (ubiquitin conjugating enzyme E2 C)
- TRAM2 (translocation associated membrane protein 2)
- S100A4 (S100 calcium binding protein A4)
- PTGS1 (prostaglandin-endoperoxide synthase 1)
- ABI3BP (ABI family member 3 binding protein)
- TOP2A (DNA topoisomerase II alpha)
- MLPH (melanophilin)
- FZD2 (frizzled class receptor 2)
- MRGPRF (MAS related GPR family member F)
- TM4SF1 (transmembrane 4 L six family member 1)
- LOXL4 (lysyl oxidase like 4)
- S100A3 (S100 calcium binding protein A3)
- TFPI2 (tissue factor pathway inhibitor 2)
- RND3 (Rho family GTPase 3)
- B2M (beta-2-microglobulin)
- IFITM1 (interferon induced transmembrane protein 1)
- KCNMB1 (potassium calcium-activated channel subfamily M regulatory beta subunit 1)
- COL6A3 (collagen type VI alpha 3 chain)
- PHLDA2 (pleckstrin homology like domain family A member 2)
- MYOF (myoferlin)
- STC2 (stanniocalcin 2)
- FSTL1 (follistatin like 1)
- PAPPA (pappalysin 1)
- PGF (placental growth factor)
- OLFML2A (olfactomedin like 2A)
- ANPEP (alanyl aminopeptidase, membrane)
- THBS1 (thrombospondin 1)
- COL5A2 (collagen type V alpha 2 chain)
- IGFBP4 (insulin like growth factor binding protein 4)
- PRSS23 (serine protease 23)
- COL12A1 (collagen type XII alpha 1 chain)
- UBASH3B (ubiquitin associated and SH3 domain containing B)
- FHL2 (four and a half LIM domains 2)
- MAMDC2 (MAM domain containing 2)
- COL18A1 (collagen type XVIII alpha 1 chain)
